Disease: Sotos syndrome
Species: Danio rerio
Database: Alliance of Genome Resources disease annotations
Description: A syndrome that occurs rarely and is characterized by excessive physical growth during the first 2 to 3 years of life and that has material basis in heterozygous mutation in the NSD1 gene or deletion in the chromosome region 5q35 that includes the NSD1 gene.
Identifier: DOID:0112103
Synonyms: cerebral gigantism; cerebral gigantisms; chromosome 5q35 deletion syndrome; NSD1-RELATED CONDITION; NSD1-RELATED DISORDERS; Soto's syndrome
Parent terms: is a autosomal dominant disease; is a chromosomal disease; is a syndrome; is a Multiple Abnormalities
Evidence codes: IEA electronic annotation

Associated genes (3):
- nsd3 (nuclear receptor binding SET domain protein 3): implicated via orthology, IEA based on NSD (Dme)
- nsd1a (nuclear receptor binding SET domain protein 1a): implicated via orthology, IEA based on NSD1 (Hsa)
- nsd1b (nuclear receptor binding SET domain protein 1b): implicated via orthology, IEA based on NSD (Dme), NSD1 (Hsa)
